Organism: Homo sapiens
Source: Harmonizome dataset Reactome Pathways 2014
Set type: pathway

Genes (118):
ALG1 ALG10 ALG10B ALG11 ALG12 ALG13 ALG14 ALG2 ALG3 ALG5 ALG6 ALG8 ALG9 B4GALT1 B4GALT2 B4GALT3 B4GALT4 B4GALT5 B4GALT6 CALR CANX CMAS CTSA DAD1 DDOST
DHDDS DOLK DOLPP1 DPAGT1 DPM1 DPM2 DPM3 EDEM1 EDEM2 EDEM3 FUT8 GANAB GFPT1 GFPT2 GLB1 GMPPA GMPPB GNE GNPNAT1 LMAN1 MAGT1 MAN1A1 MAN1A2 MAN1B1 MAN1C1
MAN2A1 MAN2A2 MANEA MCFD2 MGAT1 MGAT2 MGAT3 MGAT4A MGAT4B MGAT4C MGAT5 MLEC MOGS MPDU1 MPI MVD NANP NANS NEU1 NEU2 NEU3 NEU4 NPL PDIA3 PGM3
PMM1 PMM2 PREB PRKCSH RFT1 RPN1 RPN2 SAR1B SEC13 SEC23A SEC24A SEC24B SEC24C SEC24D SEC31A SLC17A5 SLC35A1 SRD5A3 ST3GAL1 ST3GAL2 ST3GAL3 ST3GAL4 ST3GAL5 ST3GAL6 ST6GAL1
ST6GAL2 ST6GALNAC1 ST6GALNAC2 ST6GALNAC3 ST6GALNAC4 ST6GALNAC5 ST6GALNAC6 ST8SIA1 ST8SIA2 ST8SIA3 ST8SIA4 ST8SIA5 ST8SIA6 STT3A TUSC3 UAP1 UGGT1 UGGT2

Set: Defective ALG12 causes ALG12-CDG (CDG-1g)
